PMC10311254__F1
Homo sapiens, Harmonizome dataset PFOCR Pathway Figure Associations 2024

Unlocking the power of precision medicine for pediatric low-grade gliomas: molecular characterization for targeted therapies with enhanced safety and efficacy (Pathway Figure Optical Character Recognition, )

Study: PMC10311254
Link: https://pfocr.wikipathways.org/figures/PMC10311254__F1.html
Set type: pathway
Association: protein-pathway associations extracted from figures in published literature
Measurement: association by literature curation

Genes (7):
BRAF KRAS MTOR NF1 PDK1 PTEN TSC1
